Organism: Homo sapiens
Source: miEAA, NPInter mature

microRNAs (33):
- hsa-miR-4317
- hsa-miR-7-2-3p
- hsa-miR-23a-3p
- hsa-miR-32-3p
- hsa-miR-501-3p
- hsa-miR-3115
- hsa-miR-541-3p
- hsa-miR-4320
- hsa-miR-367-3p
- hsa-miR-132-3p
- hsa-miR-145-3p
- hsa-miR-218-2-3p
- hsa-miR-495-3p
- hsa-miR-570-3p
- hsa-miR-23b-3p
- hsa-miR-421
- hsa-miR-7-1-3p
- hsa-miR-25-3p
- hsa-miR-516b-3p
- hsa-miR-450b-3p
- hsa-miR-182-3p
- hsa-miR-363-3p
- hsa-miR-205-3p
- hsa-miR-648
- hsa-miR-1468-5p
- hsa-miR-212-3p
- hsa-miR-1256
- hsa-miR-516a-3p
- hsa-miR-4272
- hsa-miR-92a-1-5p
- hsa-miR-4268
- hsa-miR-3136-5p
- hsa-miR-92b-3p

microRNA set: EID2B
